Organism: Rattus norvegicus
Source: Gene Ontology annotations
Aspect: molecular function
Evidence codes: IBA biological aspect of ancestor; IEA electronic annotation; ISO sequence orthology; ISS sequence or structural similarity

Genes annotated directly (3):
- Tut7 (terminal uridylyl transferase 7): enables, IEA; ISO
- Tut4 (terminal uridylyl transferase 4): enables, IEA; IBA; ISO
- Tut1 (terminal uridylyl transferase 1, U6 snRNA-specific): enables, IEA; ISS; IBA; ISO

GO term: RNA uridylyltransferase activity
Catalysis of the reaction: UTP + RNA(n) = diphosphate + RNA(n+1).
Identifier: GO:0050265
Synonyms: poly(U) polymerase activity; polynucleotide uridylyltransferase activity; UTP:RNA uridylyltransferase activity
Parent terms: is a uridylyltransferase activity; is a catalytic activity, acting on RNA
